male meiosis I (GO:0007141)
Drosophila melanogaster, FlyEnrichr library GO Biological Process GeneRIF

Set type: genes linked to the term through PubMed papers that mention both

Genes (10):
Klp10A dany wdb Sse Hmr Lhr wrd mei-S332 Mlh1 Blm
